Relations of Homo sapiens PNRC2 in curated interaction databases, through Pathway Commons

PNRC2 interacts with APP (BioGRID) [PMID 21244100]; AR (HPRD) [PMID 10894149]; ARHGEF5 (BIND) [PMID 15604093]; BANP (IntAct/BioGRID) [PMID 32296183]; DCP1A (BIND/IntAct/DIP/BioGRID) [PMID 15604093, 19150429, 23085078, 24510189, 25416956, 31515488 and 2 more]; DCP1B (BioGRID) [PMID 33961781]; DCP2 (IntAct/DIP/BioGRID) [PMID 23085078, 24510189, 33961781]; DDX6 (IntAct) [PMID 19150429]; EDC3 (BioGRID) [PMID 33961781]; EDC4 (BioGRID) [PMID 33961781]; ELAVL4 (BioGRID) [PMID 33961781]; ESR1 (BIND/IntAct/BioGRID/HPRD) [PMID 11574675, 15604093]; ESR2 (BIND/BioGRID/HPRD) [PMID 15604093]; ESRRA (IntAct/HPRD) [PMID 11574675]; ESRRG (BIND/IntAct/BioGRID/HPRD) [PMID 14651967, 15604093, 32296183]; FBXO7 (BioGRID) [PMID 27503909]; GALK1 (IntAct/BioGRID) [PMID 32296183]; GLOD4 (IntAct/BioGRID) [PMID 21900206]; HNF4A (BIND/BioGRID/HPRD) [PMID 15604093]; HNF4G (BIND/BioGRID/HPRD) [PMID 15604093]; KLHL7 (BioGRID) [PMID 33961781]; NF2 (BioGRID) [PMID 33961781]; NR5A1 (IntAct/HPRD) [PMID 11574675]; NR5A2 (BIND/BioGRID/HPRD) [PMID 15604093]; P2RX3 (BIND) [PMID 15604093].
PNRC2 interacts with PLEKHG3 (BioGRID) [PMID 33961781]; RARA (IntAct/HPRD) [PMID 11574675]; RARG (BIND/BioGRID/HPRD) [PMID 15604093]; RIGI (BioGRID) [PMID 32513696]; RORA (BIND/BioGRID/HPRD) [PMID 15604093]; RORB (BIND/HPRD) [PMID 15604093]; RXRA (IntAct) [PMID 11574675]; SPAG9 (IntAct/BioGRID) [PMID 21900206]; UPF1 (IntAct) [PMID 19150429]; XRCC6 (IntAct/BioGRID) [PMID 21900206]; ZBTB16 (IntAct/HPRD) [PMID 16169070]; ZBTB48 (IntAct/BioGRID) [PMID 21900206].
PNRC2 is in a complex with DCP1A (CORUM) [PMID 25775514]; NR3C1 (CORUM) [PMID 25775514]; UPF1 (CORUM) [PMID 25775514].